GP5D
Homo sapiens, Harmonizome dataset COSMIC Cell Line Gene CNV Profiles

Set type: cell line
Association: gene-cell line associations by copy number variation of gene across cell lines
Measurement: copy number variation by microarray

Low copy number (2):
- CCSER1 (coiled-coil serine rich protein 1)
- HCG4B (HLA complex group 4B)
